GO term: response to nutrient levels
Species: Canis lupus familiaris
Database: Gene Ontology annotations
Description: Any process that results in a change in state or activity of a cell or an organism (in terms of movement, secretion, enzyme production, gene expression, etc.) as a result of a stimulus reflecting the presence, absence, or concentration of nutrients.
Identifier: GO:0031667
Parent terms: is a response to stimulus
Child terms with annotated genes: response to dietary excess (9); response to nutrient (29); cellular response to nutrient levels (124); response to food (7); regulation of appetite (17); response to starvation (118); response to caloric restriction (1); response to oxygen-glucose deprivation (1)
Aspect: biological process
Evidence codes: IBA biological aspect of ancestor; IEA electronic annotation; ISS sequence or structural similarity

Genes annotated directly (4):
- GH1 (growth hormone 1): involved in, IBA; IEA
- SCT (secretin): involved in, IEA; ISS
- SZT2 (SZT2 subunit of KICSTOR complex): involved in, IBA; IEA
- UCP1 (uncoupling protein 1): involved in, IEA; ISS

Genes annotated directly: involved in, IEA (7):
- MTOR (mechanistic target of rapamycin kinase)
- PRL (prolactin)
- MEAK7 (MTOR associated protein, eak-7 homolog)
- ACACB (acetyl-CoA carboxylase beta)
- ATF4 (activating transcription factor 4)
- ATG7 (autophagy related 7)
- RPS6KB1 (ribosomal protein S6 kinase B1)

Genes annotated directly: involved in, IBA (4):
AFM, AFP, ALB, LOC482194

Further genes annotated to more specific terms (176):
RRAGB, GBA1, BECN1, RRAGD, PRKAA1, CHEK2, SESN1, PIK3C3, GDF15, ATG14, ZFP36, ATG5, BBS2, OGT, INHBB, ULK3, A0A8I3N7J8, DAP, ATF3, CASTOR1, DELE1, DEPDC5, HSPA5, MC4R, RRAGC,
PSENEN, BMPR2, CDKN2D, DAPL1, A0A8I3RWV7, PDK4, CLPSL2, KRT20, CLEC16A, HCRT, CDKN1A, CREBBP, BECN2, FOXO3, BBS4, PRKAG1, ULK1, PRKAG3, TRPV4, NFKBIZ, YWHAG, KPTN, PDK2, GHRL, GAST,
BGLAP, RIPOR1, STK26, SFRP1, WIPI1, YARS1, PLIN3, AGRP, WDR24, MICU1, STK11, CYP27B1, OTUD3, PEX2, LAMP2, TSC1, BCL10, TBC1D5, ADCY3, GALP, NENF, CNTN2, EP300, LEP, SESN2,
ITFG2, LOC609612, PAK6, AXIN1, CLPS, GAS6, ALPL, CDKN2B, TFEB, A0A8I3P1P7, FOXO1, XPR1, CARTPT, HTR2C, SAR1A, FOXK2, PIK3R4, RRAGA, VPS41, TSC2, CCK, PLIN2, PRMT1, TRIM32, RASAL2,
PMAIP1, EIF2AK3, MKKS, WDR45B, NPRL3, PLEC, VDR, MCU, A0A8I3N5K8, FLCN, PCK1, PRKAA2, SORL1, LARP1, PRKAB1, NPRL2, KICS2, FES, EIF4G1, GCN1, WNK4, ATF2, PCK2, A0A8I3PNN9, NUAK2,
PPARA, EIF2S1, FOXK1, KLF10, PRKAG2, DDIT3, APOE, WIPI2, NUPR2, TRPA1, RRP8, RPTOR, GABARAP, UCN3, KYNU, APPL2, ULK2, A0A8I3MHS7, HLCS, MAP3K5, MYBBP1A, BCAS3, LOC476816, HFE, WDR59,
MAPK1, NCOA1, MAT2A, SMDT1, NFE2L2, MAP1LC3C, HTR4, MLXIPL, TTC5, SESN3, NPPC, GIP, PLD1, CDON, GPR45, ASNS, SAR1B, LRRK2, TBC1D7, MIOS, SAMTOR, FAM107A, POMC, PAK5, STK39,
POSTN
